Dental Pulp Stem cell:Molar
Homo sapiens, Enrichr library CellMarker Augmented 2021

Set type: marker genes of a cell type
Resource: http://biocc.hrbmu.edu.cn/CellMarker/

Genes (96):
FZD4, RASSF8, COL4A1, RBFOX2, MAP1B, AFAP1L1, COL5A1, FN1, FNDC4, COL12A1, PLAT, TEAD1, AKAP12, AMOTL1, ADGRL2, CAV1, FBXL7, SMARCA1, GJA1, LOXL2, FKBP10, TJP1, PLS3, MID1, SNAI2,
BGN, BCAR1, WWTR1, COL27A1, LAMA4, FBN1, FGF2, FLNC, EGFLAM, CACNA2D1, LRP4, RAI14, NUAK1, PPFIBP1, CAP2, ANGPTL2, COL5A2, HSPB8, LAMB1, CALD1, EHD2, COL4A2, FKBP9, ANTXR1, CSPG4,
TENM3, CHST3, LARP6, SGCE, SPRY4, SH3D19, HSPG2, MAP4, PLOD2, SRPX, NAV2, MXRA7, MPDZ, ARHGAP23, SYDE1, DZIP1, COL16A1, C1QTNF5, NES, EFEMP1, FERMT2, SCARA3, DDR2, PTPN21, MAGI1,
PTPN14, FAT1, DKK3, NCKAP1, FSTL1, FAT4, CNN3, AMOTL2, LIFR, DAB2IP, GNG12, YAP1, MCAM, PHLDB1, TNS2, PTPRG, ENAH, EDIL3, NR2F2, ADAMTSL1, PARVA
